MP_ABNORMAL_FETAL_CARDIOMYOCYTE_NUMBER
Mus musculus, MSigDB 2026.2.Mm, Mammalian Phenotype Ontology

any anomaly of the number of the fetal and neonatal heart cells that undergo proliferation and are not yet terminally differentiated into binucleate or multinucleate cardiac myocytes

Exact source: MP:0031610

Members (11):
Chd4 Foxm1 Gas2l3 Gata5 Hexim1 Mapk14 Myh10 Ppp2r5c Rbpms Slc8a1 Speg
